Gene list: Microglia 4 Gautier Et Al. 2012
Species: Homo sapiens
Database: Enrichr library MAGNET 2023
Set type: genes differentially expressed in disease samples or models against controls
Resource: https://magnet-winterlab.herokuapp.com/

Genes (42):
- SLC2A5 (solute carrier family 2 member 5)
- LRRC3 (leucine rich repeat containing 3)
- TMEM204 (transmembrane protein 204)
- RTN4RL1 (reticulon 4 receptor like 1)
- CXXC5 (CXXC finger protein 5)
- CX3CR1 (C-X3-C motif chemokine receptor 1)
- SALL1 (spalt like transcription factor 1)
- SERPINE2 (serpin family E member 2)
- GAL3ST4 (galactose-3-O-sulfotransferase 4)
- FAABTP (fatty acid amide binding transmembrane protein)
- UPK1B (uroplakin 1B)
- SERPINF1 (serpin family F member 1)
- CCL4 (C-C motif chemokine ligand 4)
- CABLES1 (Cdk5 and Abl enzyme substrate 1)
- EYA4 (EYA transcriptional coactivator and phosphatase 4)
- SPATA13 (spermatogenesis associated 13)
- ARHGAP22 (Rho GTPase activating protein 22)
- TSPAN7 (tetraspanin 7)
- SEMA4D (semaphorin 4D)
- OLFML3 (olfactomedin like 3)
- RTN1 (reticulon 1)
- ST3GAL6 (ST3 beta-galactoside alpha-2,3-sialyltransferase 6)
- KCND1 (potassium voltage-gated channel subfamily D member 1)
- HEXB (hexosaminidase subunit beta)
- RAPGEF5 (Rap guanine nucleotide exchange factor 5)
- SMAD7 (SMAD family member 7)
- TAGAP (T cell activation RhoGTPase activating protein)
- SLC46A1 (solute carrier family 46 member 1)
- AK1 (adenylate kinase 1)
- SOCS3 (suppressor of cytokine signaling 3)
- SPARC (secreted protein acidic and cysteine rich)
- FSCN1 (fascin actin-bundling protein 1)
- GPR84 (G protein-coupled receptor 84)
- ADORA3 (adenosine A3 receptor)
- CRYBB1 (crystallin beta B1)
- LDHB (lactate dehydrogenase B)
- SLCO4A1 (solute carrier organic anion transporter family member 4A1)
- TMC7 (transmembrane channel like 7)
- SLC24A3 (solute carrier family 24 member 3)
- ECSCR (endothelial cell surface expressed chemotaxis and apoptosis regulator)
- CSMD3 (CUB and Sushi multiple domains 3)
- IL7R (interleukin 7 receptor)
